Organism: Homo sapiens
Source: Alliance of Genome Resources disease annotations
Evidence codes: IAGP association of genotype and phenotype

Associated genes (1):
- CDK6 (cyclin dependent kinase 6): implicated, IAGP

Disease: primary autosomal recessive microcephaly 12
A primary autosomal recessive microcephaly that has material basis in homozygous or compound heterozygous mutation in the CDK6 gene on chromosome 7q21.
Identifier: DOID:0070284
Synonyms: CDK6-related condition; MCPH12
Parent terms: is a autosomal recessive primary microcephaly
